Relations of Homo sapiens DGAT1 in curated interaction databases, through Pathway Commons

DGAT1 interacts with ACKR2 (BioGRID) [PMID 33961781]; APOA1 (BioGRID) [PMID 3104518]; APOA2 (BioGRID) [PMID 3104518]; ATP2A1 (BioGRID) [PMID 33961781]; ATP2B2 (IntAct/BioGRID) [PMID 28514442, 33961781]; BSCL2 (BioGRID) [PMID 33961781]; C3AR1 (IntAct/BioGRID) [PMID 28514442, 33961781]; CCR9 (IntAct/BioGRID) [PMID 28298427]; CD1A (IntAct/BioGRID) [PMID 21988832]; CLEC2B (BioGRID) [PMID 33961781]; CMKLR1 (BioGRID) [PMID 33961781]; CMTM5 (BioGRID) [PMID 33961781]; CTLA4 (BioGRID) [PMID 33961781]; CXCR4 (BioGRID) [PMID 33961781]; ESR1 (IntAct/BioGRID) [PMID 31527615]; ESR2 (BioGRID) [PMID 29509190]; GABRA4 (IntAct/BioGRID) [PMID 21988832]; GPR12 (BioGRID) [PMID 33961781]; GPR17 (BioGRID) [PMID 33961781]; GPR182 (BioGRID) [PMID 33961781]; GPR21 (IntAct/BioGRID) [PMID 28514442, 33961781]; POMK (IntAct/BioGRID) [PMID 26186194, 28514442, 33961781]; PRKN (BioGRID) [PMID 35256949]; RNF149 (BioGRID) [PMID 33961781]; SLAMF6 (BioGRID) [PMID 33961781].
DGAT1 interacts with SLC22A4 (BioGRID) [PMID 33961781]; SLC7A1 (IntAct/BioGRID) [PMID 28514442, 33961781]; SPPL2B (BioGRID) [PMID 33961781]; TCTN3 (IntAct/BioGRID) [PMID 26638075]; TGOLN2 (BioGRID) [PMID 35696571]; TMED7 (BioGRID) [PMID 33961781]; TMEM184A (BioGRID) [PMID 33961781]; TSPAN15 (BioGRID) [PMID 33961781]; TSPAN8 (BioGRID) [PMID 33961781]; TTYH1 (BioGRID) [PMID 33961781]; VIPR2 (BioGRID) [PMID 33961781].